# Neuromuscular Diseases

Organism: Homo sapiens
Source: Harmonizome dataset CTD Gene-Disease Associations
Set type: disease
Association: gene-disease associations by manual literature curation
Measurement: association by literature curation

Genes (293):
XK, TPI1, TNF, CYP1A1, BAX, CCL2, ABCB1, CTSD, IFNG, CYP3A4, NR1I2, CASP3, IL6, THNSL2, BCL2, NR3C1, NR1I3, GSTP1, CYP2C9, ABCC3, INHBE, CASP8, CAT, CYP1A2, TGFB1,
MGMT, ABCC2, CXCL8, PRL, CDK2, RELA, CTSL, FAS, HSPD1, IL1B, CDKN1A, RRM2, GADD45A, FOS, ABCG2, SGK1, VCAM1, BCL2L1, CREM, IL1A, IL2, SLC22A1, MPO, IGF1, TP53,
FDFT1, TNNI3, COL6A3, ATF5, TTK, IL4, BNIP3, PLA2G4A, ACHE, TOP2A, MAPK1, HSD11B2, APOE, ALDH1A1, CCNB1, MDM2, KCND2, JUN, CCND1, PTK2B, GJB1, EGF, CTSB, SLC5A5, HSD17B4,
CCNA2, ICAM1, BUB1B, GCLM, HMOX1, CD14, KIF20A, SLC22A5, CDK5, EDN1, ENC1, SRGN, NME2, AKT1, BTG1, MAPK3, PHYH, RRM2B, F2, NRP1, AK1, DPYD, POMC, MELK, GPX4,
SRM, PDIA3, ABCB4, CYP2C8, GSR, EGR2, PRDX2, MKI67, KLF6, ACADL, CASP7, GAMT, IL23A, SBSPON, BUB3, METRN, CES2, HDHD3, ATP2A2, BCAT1, ACACB, VEGFA, NPPA, BBS4, MCL1,
KCNH2, PARP1, SOD1, PCCB, ABHD1, DUSP1, RACGAP1, SLC29A1, GSTM1, PRC1, KIF23, TMED5, COL18A1, TNFSF10, CDH1, TAC1, CCNB2, PCNA, FXYD1, POR, HMMR, SERPINE1, IL1RN, CPT2, HSPA1B,
LRBA, STIP1, EGR1, ACOT4, TJP3, PLCB1, CRYAB, TAT, CCND2, ST3GAL6, IGFBP4, CASP9, MAPT, BTG2, COL4A1, GSTT2, PTPN3, ABCB11, ATM, FN1, ALB, PKLR, NUSAP1, AGTR1, GSTO1,
SCARB1, ECH1, DDIT3, TFAP2C, BSCL2, ATP5F1E, C8B, TNFRSF10B, AR, ABCG5, GPX1, EGFR, NOS3, CP, PLK1, HSDL2, PRIM2, CDK1, ELMO3, ATP1A1, SFXN1, ABCC4, S100A4, PPIB, FANCI,
PDE4B, ENPP2, AKR7A3, GSN, NUDT15, NAT8, SLC22A2, ETFB, PBX1, KDR, AHR, BIRC3, ABCA1, TIMP1, UBE2C, CHAF1A, RBPMS, AURKA, SPON1, BIRC5, MT1F, NBN, HSP90AB1, PEX11B, TUBG2,
AURKB, NFKB1, ATP6V1A, FLT1, SOD2, TPM1, CLCN4, KIFC1, OGT, BACH1, IL18, PON1, MYC, BTG3, HSPA5, GADD45G, LOX, S100A9, ACSL5, GJA1, FGGY, COL1A1, CLU, ST6GAL1, PCSK9,
EEF1G, CKAP2, FASLG, RPS6, WIPI1, POLA1, COX6B2, BAG1, NOS2, CALR, LDHA, GEM, CDC25C, CA2, APP, PSPC1, CDC20, THBS1, ID3, RFC3, NEDD4L, KIF1B, CDK4, SRGAP2, HNRNPA2B1,
HSPA1A, ATP7A, ECHS1, NDUFV3, SLC66A2, HMGA1, PFKP, CYP3A5, CFLAR, FGF21, ECI1, MMP9, CDCA3, KRT8, SPCS2, SDC2, VCAN, EXO1

Link: http://ctdbase.org/detail.go?type=disease&acc=MESH:D009468
